Cutaneous sclerosis
Homo sapiens, Enrichr library Rare Diseases GeneRIF Gene Lists

Set type: genes associated with a disease
Resource: https://www.ncbi.nlm.nih.gov/gene/about-generif

Genes (190):
ABL1 ACE ADIPOQ AGTR1 AIRE APCS APLNR BANK1 BLK BSG C3 CAV1 CCL2 CCL23 CCL7 CCN2 CCR2 CCR3 CCR5 CD19 CD22 CD226 CD24 CD274 CD58
CD69 CD70 CENPB CLU COL1A1 COL1A2 COL6A1 COMP CR2 CRP CTNNB1 CTSB CXCL10 CXCL12 CXCL16 CXCL5 CXCL6 CXCL8 CXCR3 CXCR4 DNAJB1 EDN1 EDNRA EDNRB EGFL7
EGFR EGR1 ENHO EXOSC10 FAM167A FAS FCGR2A FCGR2B FCGR3A FGL2 FLI1 FLT3LG FOXP3 GATA3 GDF15 GRN GSDMA HAVCR2 HBEGF HDAC5 HIF1A HLA-B HLA-DPB1 HLA-DQB1 HLA-DRB1
HLA-G HRAS HSPA4 ICOS ICOSLG IFNG IGF1 IGFBP3 IL10 IL10RB IL12A IL13 IL13RA2 IL17A IL18BP IL1A IL1B IL1R1 IL1RN IL2 IL20 IL21 IL21R IL23R IL2RA
IL33 IL4 IL4R IL6 IL9 IRAK1 IRF5 IRF7 IRF8 ITGAM ITGAX KCNA5 KL KRAS LEP LGALS1 LOX MCM7 MECP2 MET MIF MMP1 MMP12 MMP9 MS4A1
MTHFR MTOR MX1 NFKB1 NOS3 NOTCH4 NPPB PDCD1 PDGFRB PEPD PLA2G7 PLAUR PLCL2 POLR3A POLR3D POSTN PPARG PRDM1 PTGER3 PTGS2 PTPN22 PTX3 RETN RHEB RRP9
RUVBL1 RUVBL2 S100A8 S100A9 SDC1 SELPLG SIRT1 SNRNP35 SOST SPAG9 SPP1 SSTR2 STAT4 TAP1 TAP2 TGFB1 TIMP1 TLR4 TLR9 TNF TNFAIP3 TNFSF10 TNFSF12 TNFSF13 TNFSF15
TNFSF4 TNNT2 TNPO3 TOP1 TRAF6 TREM1 TRIM21 TSC1 TSC2 TSLP TUBB3 UBE2L3 VEGFA XCL1 XRCC5
